Relations of Homo sapiens NUDCD2 in curated interaction databases, through Pathway Commons

NUDCD2 interacts with ABCB11 (BioGRID) [PMID 32665550]; ACD (IntAct/BioGRID) [PMID 21044950]; ACTA2 (BioGRID) [PMID 32665550]; ACTB (IntAct/BioGRID) [PMID 30021884, 32665550]; ACTBL2 (BioGRID) [PMID 32665550]; ACTN1 (BioGRID) [PMID 32665550]; ACTN4 (BioGRID) [PMID 32665550]; ACTR1A (BioGRID) [PMID 34079125]; ACTR2 (BioGRID) [PMID 34079125]; ACTR3 (BioGRID) [PMID 32665550]; ADCK5 (BioGRID) [PMID 32665550]; AK7 (BioGRID) [PMID 32665550]; ALYREF (BioGRID) [PMID 32665550]; ANKRD34C (BioGRID) [PMID 32665550]; ANXA2 (BioGRID) [PMID 32665550]; AP2B1 (BioGRID) [PMID 32665550]; ARHGEF38 (BioGRID) [PMID 32665550]; ARPC3 (BioGRID) [PMID 32665550]; ATF1 (BioGRID) [PMID 32665550]; ATP10A (BioGRID) [PMID 32665550]; ATP1A1 (BioGRID) [PMID 32665550]; ATP2A2 (BioGRID) [PMID 32665550]; ATP5F1A (BioGRID) [PMID 32665550]; ATP5F1B (BioGRID) [PMID 32665550]; BASP1 (BioGRID) [PMID 32665550].
NUDCD2 interacts with BCCIP (BioGRID) [PMID 32665550]; BCR (BioGRID) [PMID 32665550]; BGN (IntAct) [PMID 25036637]; BSG (BioGRID) [PMID 32665550]; CALCOCO1 (BioGRID) [PMID 32665550]; CALD1 (BioGRID) [PMID 32665550]; CANX (BioGRID) [PMID 32665550]; CAPRIN1 (BioGRID) [PMID 32665550]; CAPZA1 (BioGRID) [PMID 32665550]; CAPZB (BioGRID) [PMID 32665550]; CAVIN4 (BioGRID) [PMID 32665550]; CCDC180 (BioGRID) [PMID 32665550]; CCDC50 (BioGRID) [PMID 32665550]; CCDC60 (BioGRID) [PMID 32665550]; CCT5 (BioGRID) [PMID 32665550]; CCT7 (BioGRID) [PMID 32665550]; CDKN2AIP (BioGRID) [PMID 32665550]; CEP104 (IntAct/BioGRID) [PMID 26638075]; CFAP52 (IntAct) [PMID 25036637]; CFL1 (BioGRID) [PMID 32665550]; CFTR (IntAct) [PMID 36012204]; CGB1 (BioGRID) [PMID 32665550]; CHGB (BioGRID) [PMID 32665550]; CLNS1A (BioGRID) [PMID 32665550]; CLTC (BioGRID) [PMID 32665550].
NUDCD2 interacts with CNGB1 (BioGRID) [PMID 32665550]; COPE (BioGRID) [PMID 32665550]; COPRS (BioGRID) [PMID 32665550]; CORO1C (BioGRID) [PMID 32665550]; CPS1 (BioGRID) [PMID 32665550]; CSTF3 (BioGRID) [PMID 32665550]; CTCFL (IntAct) [PMID 25036637]; CTTN (BioGRID) [PMID 32665550]; CTTNBP2 (BioGRID) [PMID 32665550]; CYP19A1 (BioGRID) [PMID 32665550]; DAPL1 (BioGRID) [PMID 32665550]; DBN1 (BioGRID) [PMID 32665550]; DCAF10 (BioGRID) [PMID 37689310]; DCAF12 (BioGRID) [PMID 37689310]; DCAF4 (BioGRID) [PMID 37689310]; DCAF6 (BioGRID) [PMID 37689310]; DCAF7 (BioGRID) [PMID 37689310]; DDOST (BioGRID) [PMID 35271311]; DDX17 (BioGRID) [PMID 32665550]; DDX21 (BioGRID) [PMID 32665550]; DDX27 (IntAct/BioGRID) [PMID 30021884]; DDX39A (BioGRID) [PMID 32393512]; DDX3X (BioGRID) [PMID 32665550]; DDX3Y (IntAct/BioGRID) [PMID 28514442, 33961781]; DDX49 (BioGRID) [PMID 32665550].
NUDCD2 interacts with DET1 (BioGRID) [PMID 37689310]; DHX15 (BioGRID) [PMID 32665550]; DHX30 (BioGRID) [PMID 32665550]; DHX37 (BioGRID) [PMID 32665550]; DHX9 (BioGRID) [PMID 32665550]; DIS3L2 (BioGRID) [PMID 32665550]; DLD (BioGRID) [PMID 32665550]; DMXL1 (BioGRID) [PMID 32665550]; DMXL2 (BioGRID) [PMID 32665550]; DNAH9 (BioGRID) [PMID 32665550]; DOCK8 (BioGRID) [PMID 32665550]; DPYSL2 (BioGRID) [PMID 32665550]; DSP (BioGRID) [PMID 32665550]; DYNC1H1 (BioGRID) [PMID 32665550]; EEF1A1 (BioGRID) [PMID 32665550]; EEF1B2 (BioGRID) [PMID 32665550]; EEF1D (BioGRID) [PMID 32665550]; EEF1G (BioGRID) [PMID 32665550]; EFHD1 (BioGRID) [PMID 32665550]; EHMT1 (BioGRID) [PMID 32665550]; EIF1B (IntAct) [PMID 17353931]; EIF3A (BioGRID) [PMID 32665550]; EIF3B (BioGRID) [PMID 32665550]; EIF3C (BioGRID) [PMID 32665550]; EIF3D (BioGRID) [PMID 32665550].
NUDCD2 interacts with EIF3E (BioGRID) [PMID 32665550]; EIF3I (BioGRID) [PMID 32665550]; EIF3K (BioGRID) [PMID 32665550]; EIF4B (BioGRID) [PMID 32665550]; EPPK1 (BioGRID) [PMID 32665550]; ERH (BioGRID) [PMID 32665550]; EVC2 (IntAct/BioGRID) [PMID 26638075]; EZH2 (BioGRID) [PMID 36517590]; FBXL7 (IntAct) [PMID 25036637]; FBXO24 (IntAct/BioGRID) [PMID 25036637, 33961781]; FBXW2 (IntAct) [PMID 25036637]; FBXW5 (BioGRID) [PMID 37689310]; FBXW7 (IntAct) [PMID 25036637]; FKBP5 (BioGRID) [PMID 35271311]; FLNA (BioGRID) [PMID 32665550]; FLNB (BioGRID) [PMID 32665550]; FSCN1 (BioGRID) [PMID 32665550]; FUS (BioGRID) [PMID 32665550]; FXR1 (BioGRID) [PMID 32665550]; G3BP1 (BioGRID) [PMID 32665550]; G3BP2 (BioGRID) [PMID 32665550]; GAPDH (BioGRID) [PMID 32665550]; GDF15 (BioGRID) [PMID 32665550]; GINS4 (BioGRID) [PMID 22939629]; GNA12 (BioGRID) [PMID 32665550].
NUDCD2 interacts with GNB2 (BioGRID) [PMID 37689310]; GNL3 (BioGRID) [PMID 32665550]; GRSF1 (BioGRID) [PMID 32665550]; H1-10 (BioGRID) [PMID 32665550]; H1-2 (BioGRID) [PMID 32665550]; H1-5 (BioGRID) [PMID 32665550]; H2AC6 (BioGRID) [PMID 32665550]; H2BC3 (BioGRID) [PMID 32665550]; H3-4 (BioGRID) [PMID 32665550]; H3C1 (IntAct/BioGRID) [PMID 29568061]; H3C10 (IntAct/BioGRID) [PMID 29568061]; H3C11 (IntAct/BioGRID) [PMID 29568061]; H3C12 (IntAct/BioGRID) [PMID 29568061]; H3C2 (IntAct/BioGRID) [PMID 29568061]; H3C3 (IntAct/BioGRID) [PMID 29568061]; H3C4 (IntAct/BioGRID) [PMID 29568061]; H3C6 (IntAct/BioGRID) [PMID 29568061]; H3C7 (IntAct/BioGRID) [PMID 29568061]; H3C8 (IntAct/BioGRID) [PMID 29568061]; H4C1 (BioGRID) [PMID 32665550]; H4C11 (BioGRID) [PMID 32665550]; H4C12 (BioGRID) [PMID 32665550]; H4C13 (BioGRID) [PMID 32665550]; H4C14 (BioGRID) [PMID 32665550]; H4C15 (BioGRID) [PMID 32665550].
NUDCD2 interacts with H4C16 (BioGRID) [PMID 32665550]; H4C2 (BioGRID) [PMID 32665550]; H4C3 (BioGRID) [PMID 32665550]; H4C4 (BioGRID) [PMID 32665550]; H4C5 (BioGRID) [PMID 32665550]; H4C6 (BioGRID) [PMID 32665550]; H4C8 (BioGRID) [PMID 32665550]; H4C9 (BioGRID) [PMID 32665550]; HAUS8 (BioGRID) [PMID 32665550]; HERC2 (IntAct/BioGRID) [PMID 25476789, 29426014, 31427565]; HERC3 (IntAct/BioGRID) [PMID 28514442, 33961781]; HERC5 (IntAct) [PMID 25036637]; HIVEP3 (BioGRID) [PMID 32665550]; HNRNPA0 (BioGRID) [PMID 32665550]; HNRNPA1 (BioGRID) [PMID 32665550]; HNRNPA2B1 (BioGRID) [PMID 32665550]; HNRNPA3 (BioGRID) [PMID 32665550]; HNRNPAB (BioGRID) [PMID 32665550]; HNRNPC (BioGRID) [PMID 32665550]; HNRNPD (BioGRID) [PMID 32665550]; HNRNPDL (BioGRID) [PMID 32665550]; HNRNPH1 (BioGRID) [PMID 32665550]; HNRNPK (BioGRID) [PMID 32665550]; HNRNPL (BioGRID) [PMID 32665550]; HNRNPM (BioGRID) [PMID 32665550].
NUDCD2 interacts with HNRNPR (BioGRID) [PMID 32665550]; HNRNPU (BioGRID) [PMID 32665550]; HNRNPUL2 (BioGRID) [PMID 32665550]; HSD17B10 (BioGRID) [PMID 32665550]; HSP90AA1 (IntAct/DIP/BioGRID) [PMID 20133715, 32665550]; HSP90AB6P (BioGRID) [PMID 32665550]; HSPA1A (BioGRID) [PMID 32665550]; HSPA1B (BioGRID) [PMID 32665550]; HSPA5 (BioGRID) [PMID 32665550]; HSPA7 (BioGRID) [PMID 32665550]; HSPA8 (BioGRID) [PMID 32665550]; HSPA9 (BioGRID) [PMID 32665550]; HSPD1 (BioGRID) [PMID 32665550]; IBTK (BioGRID) [PMID 29395067]; IGBP1 (BioGRID) [PMID 22939629]; IKBIP (BioGRID) [PMID 32665550]; IL1RAPL1 (BioGRID) [PMID 32665550]; ILF2 (BioGRID) [PMID 32665550]; ILF3 (BioGRID) [PMID 32665550]; INPP5F (BioGRID) [PMID 32665550]; IQGAP1 (BioGRID) [PMID 32665550]; KCTD5 (BioGRID) [PMID 32665550]; KIF11 (BioGRID) [PMID 32665550]; KLHL1 (IntAct) [PMID 25036637]; KLHL26 (IntAct) [PMID 25036637].
NUDCD2 interacts with KLHL4 (IntAct) [PMID 25036637]; KLK6 (BioGRID) [PMID 32665550]; KPNA2 (BioGRID) [PMID 32665550]; KPNB1 (BioGRID) [PMID 32665550]; LAMA3 (BioGRID) [PMID 32665550]; LDHA (BioGRID) [PMID 32665550]; LGALS1 (BioGRID) [PMID 32665550]; LIG1 (BioGRID) [PMID 32665550]; LIMA1 (BioGRID) [PMID 32665550]; LMAN1 (BioGRID) [PMID 34079125]; LMNA (BioGRID) [PMID 32665550]; LMNB1 (BioGRID) [PMID 32665550]; LPCAT1 (BioGRID) [PMID 32665550]; LRP2BP (BioGRID) [PMID 32665550]; LRPPRC (BioGRID) [PMID 32665550]; LRRC59 (BioGRID) [PMID 32665550]; LRRFIP1 (BioGRID) [PMID 32665550]; LYN (BioGRID) [PMID 32665550]; MAP3K6 (BioGRID) [PMID 32665550]; MATK (BioGRID) [PMID 32665550]; MCOLN2 (BioGRID) [PMID 32665550]; MKLN1 (IntAct) [PMID 25036637]; MKS1 (IntAct/BioGRID) [PMID 26638075]; MRPL49 (BioGRID) [PMID 32665550]; MRPS31 (BioGRID) [PMID 32665550].
NUDCD2 interacts with MRPS9 (BioGRID) [PMID 32665550]; MVP (BioGRID) [PMID 32665550]; MYBBP1A (BioGRID) [PMID 32665550]; MYH9 (BioGRID) [PMID 32665550]; MYL12A (BioGRID) [PMID 32665550]; MYL6 (BioGRID) [PMID 32665550]; MYO1B (BioGRID) [PMID 32665550]; MYO1E (BioGRID) [PMID 32665550]; NAP1L1 (BioGRID) [PMID 32665550]; NCL (BioGRID) [PMID 32665550]; NEK8 (IntAct/BioGRID) [PMID 25036637, 26638075, 32707033]; NEK9 (IntAct) [PMID 25036637]; NEXN (BioGRID) [PMID 32665550]; NFKB1 (BioGRID) [PMID 32665550]; NOA1 (BioGRID) [PMID 32665550]; NONO (BioGRID) [PMID 32665550]; NOP58 (BioGRID) [PMID 32665550]; NPHP4 (IntAct/BioGRID) [PMID 26638075]; NPM1 (BioGRID) [PMID 32665550]; NUP210 (BioGRID) [PMID 22939629]; OASL (BioGRID) [PMID 32665550]; OBSCN (BioGRID) [PMID 32665550]; OPTN (IntAct) [PMID 32814053]; OS9 (BioGRID) [PMID 32665550]; OSBPL9 (BioGRID) [PMID 32665550].
NUDCD2 interacts with OST4 (BioGRID) [PMID 35271311]; OSTF1 (BioGRID) [PMID 22939629]; PABPC1 (BioGRID) [PMID 32665550]; PABPN1 (BioGRID) [PMID 32665550]; PAFAH1B1 (IntAct/DIP/BioGRID) [PMID 20133715]; PALM2AKAP2 (BioGRID) [PMID 32665550]; PANX2 (BioGRID) [PMID 32665550]; PC (BioGRID) [PMID 32665550]; PCBP2 (BioGRID) [PMID 32665550]; PDRG1 (BioGRID) [PMID 22939629]; PEX19 (BioGRID) [PMID 22939629]; PKD1 (BioGRID) [PMID 32665550]; PLEC (BioGRID) [PMID 32665550]; PLP2 (BioGRID) [PMID 22939629]; PLS1 (BioGRID) [PMID 32665550]; PLS3 (BioGRID) [PMID 32665550]; PNPT1 (BioGRID) [PMID 32665550]; POP1 (BioGRID) [PMID 32665550]; POT1 (IntAct/BioGRID) [PMID 21044950]; PPIAL4A (BioGRID) [PMID 22939629]; PPIL3 (BioGRID) [PMID 22939629]; PPP1CA (BioGRID) [PMID 32665550]; PPP1R12A (BioGRID) [PMID 32665550]; PPP1R18 (BioGRID) [PMID 32665550]; PRAMEF22 (BioGRID) [PMID 32665550].
NUDCD2 interacts with PRDX6 (BioGRID) [PMID 32665550]; PRKDC (BioGRID) [PMID 32665550]; PRKN (BioGRID) [PMID 35256949]; PRMT5 (IntAct/BioGRID) [PMID 23455924, 32665550]; PRNP (IntAct/BioGRID) [PMID 29791485]; PRPF8 (BioGRID) [PMID 32665550, 34079125]; PRSS1 (BioGRID) [PMID 32665550]; PSMB7 (BioGRID) [PMID 22939629]; PSMD14 (BioGRID) [PMID 22939629]; PSMD9 (BioGRID) [PMID 22939629]; PTBP1 (BioGRID) [PMID 32665550]; PTGES3 (BioGRID) [PMID 22939629]; PTK2 (BioGRID) [PMID 34079125]; PTMS (BioGRID) [PMID 22939629]; PTPRB (BioGRID) [PMID 32665550]; PTPRN2 (BioGRID) [PMID 32665550]; PXN (BioGRID) [PMID 22939629]; RAB1A (BioGRID) [PMID 32665550]; RAI14 (BioGRID) [PMID 32665550]; RALGAPA1 (BioGRID) [PMID 32665550]; RARA (BioGRID) [PMID 32665550]; RASA3 (BioGRID) [PMID 32665550]; RBMX (BioGRID) [PMID 32665550]; RCBTB1 (BioGRID) [PMID 33961781]; RCBTB2 (IntAct/BioGRID) [PMID 25036637, 33961781].
NUDCD2 interacts with RGS14 (BioGRID) [PMID 32665550]; RNASE1 (BioGRID) [PMID 32665550]; RNF114 (BioGRID) [PMID 22939629]; RNF43 (BioGRID) [PMID 32665550]; RPGR (IntAct/BioGRID) [PMID 26638075]; RPL11 (BioGRID) [PMID 32665550]; RPL12 (BioGRID) [PMID 32665550]; RPL13 (BioGRID) [PMID 32665550]; RPL13A (BioGRID) [PMID 32665550]; RPL14 (BioGRID) [PMID 32665550]; RPL15 (BioGRID) [PMID 32665550]; RPL18 (BioGRID) [PMID 32665550]; RPL19 (BioGRID) [PMID 32665550]; RPL22 (BioGRID) [PMID 32665550]; RPL23 (BioGRID) [PMID 32665550]; RPL23A (BioGRID) [PMID 32665550]; RPL24 (BioGRID) [PMID 32665550]; RPL26L1 (BioGRID) [PMID 32665550]; RPL27A (BioGRID) [PMID 32665550]; RPL29 (BioGRID) [PMID 32665550]; RPL3 (BioGRID) [PMID 32665550]; RPL30 (BioGRID) [PMID 32665550]; RPL31 (BioGRID) [PMID 32665550]; RPL35 (BioGRID) [PMID 32665550]; RPL36 (BioGRID) [PMID 32665550].
NUDCD2 interacts with RPL4 (BioGRID) [PMID 32665550]; RPL5 (BioGRID) [PMID 32665550]; RPL6 (BioGRID) [PMID 32665550]; RPL7 (BioGRID) [PMID 32665550]; RPL7A (BioGRID) [PMID 32665550]; RPL8 (BioGRID) [PMID 32665550]; RPL9 (BioGRID) [PMID 32665550]; RPL9P7 (BioGRID) [PMID 32665550]; RPL9P8 (BioGRID) [PMID 32665550]; RPLP0 (BioGRID) [PMID 32665550]; RPLP1 (BioGRID) [PMID 32665550]; RPLP2 (BioGRID) [PMID 32665550]; RPN2 (BioGRID) [PMID 32665550]; RPS14 (BioGRID) [PMID 32665550]; RPS16 (BioGRID) [PMID 32665550]; RPS18 (BioGRID) [PMID 32665550]; RPS20 (BioGRID) [PMID 32665550]; RPS21 (BioGRID) [PMID 22939629]; RPS24 (BioGRID) [PMID 32665550]; RPS25 (BioGRID) [PMID 32665550]; RPS27A (BioGRID) [PMID 32665550]; RPS28 (BioGRID) [PMID 32665550]; RPS3 (BioGRID) [PMID 32665550]; RPS3A (BioGRID) [PMID 32665550]; RPS5 (BioGRID) [PMID 32665550].
NUDCD2 interacts with RPS6 (BioGRID) [PMID 32665550]; RPS7 (BioGRID) [PMID 32665550]; RPS8 (BioGRID) [PMID 32665550]; RPS9 (BioGRID) [PMID 32665550]; RSL1D1 (BioGRID) [PMID 32665550]; RTN4RL2 (IntAct) [PMID 25036637]; S100A16 (BioGRID) [PMID 32665550]; SAP18 (BioGRID) [PMID 32665550]; SEC23IP (BioGRID) [PMID 22939629]; SECISBP2 (BioGRID) [PMID 32665550]; SERBP1 (BioGRID) [PMID 32665550]; SERGEF (IntAct) [PMID 25036637]; SF1 (BioGRID) [PMID 32665550]; SF3A1 (BioGRID) [PMID 32665550]; SF3B1 (BioGRID) [PMID 32665550]; SF3B2 (BioGRID) [PMID 32665550]; SF3B3 (BioGRID) [PMID 32665550]; SF3B6 (BioGRID) [PMID 32665550]; SH3PXD2B (BioGRID) [PMID 32665550]; SIRT1 (BioGRID) [PMID 22939629]; SLC12A2 (BioGRID) [PMID 32665550]; SLC1A5 (BioGRID) [PMID 32665550]; SLC25A12 (BioGRID) [PMID 32877691]; SLC25A5 (BioGRID) [PMID 32665550]; SLC25A6 (BioGRID) [PMID 32665550].
NUDCD2 interacts with SLC3A2 (BioGRID) [PMID 32665550]; SLIRP (BioGRID) [PMID 32665550]; SMARCAD1 (BioGRID) [PMID 32665550]; SMARCD2 (BioGRID) [PMID 22939629]; SMC4 (BioGRID) [PMID 32665550]; SMS (BioGRID) [PMID 22939629]; SNRNP200 (BioGRID) [PMID 32665550]; SNRNP40 (BioGRID) [PMID 37689310]; SNRPA (BioGRID) [PMID 32665550]; SNRPA1 (BioGRID) [PMID 32665550]; SNRPB (BioGRID) [PMID 32665550]; SNRPC (BioGRID) [PMID 32665550]; SNRPD1 (BioGRID) [PMID 32665550]; SNRPD2 (BioGRID) [PMID 32665550]; SNRPGP15 (BioGRID) [PMID 32665550]; SNX31 (IntAct) [PMID 25036637]; SORD (BioGRID) [PMID 22939629]; SOS1 (BioGRID) [PMID 32665550]; SPTAN1 (BioGRID) [PMID 32665550]; SPTBN1 (BioGRID) [PMID 32665550]; SPTBN2 (BioGRID) [PMID 32665550]; SRSF1 (BioGRID) [PMID 32665550]; SRSF2 (BioGRID) [PMID 22939629]; SSBP1 (BioGRID) [PMID 32665550]; SSR1 (BioGRID) [PMID 32665550].
NUDCD2 interacts with SSR3 (BioGRID) [PMID 32665550]; SSU72 (BioGRID) [PMID 22939629]; STIL (IntAct/BioGRID) [PMID 26638075]; STMN1 (BioGRID) [PMID 26344197]; STOML1 (BioGRID) [PMID 32665550]; STUB1 (BioGRID) [PMID 22939629]; STXBP2 (BioGRID) [PMID 32665550]; SURF4 (BioGRID) [PMID 32665550]; SWSAP1 (IntAct) [PMID 31665741]; SYMPK (BioGRID) [PMID 29395067]; SYNCRIP (BioGRID) [PMID 32665550]; SYNE1 (BioGRID) [PMID 32665550]; SYNE2 (BioGRID) [PMID 32665550]; TAB1 (BioGRID) [PMID 32665550]; TAGLN2 (BioGRID) [PMID 32665550]; TAMALIN (BioGRID) [PMID 32665550]; TARDBP (BioGRID) [PMID 32665550]; TBC1D32 (BioGRID) [PMID 32060556]; TDRD3 (BioGRID) [PMID 29395067]; TERF1 (IntAct/BioGRID) [PMID 21044950]; TFRC (BioGRID) [PMID 32665550]; TGFB1 (BioGRID) [PMID 27684187]; THOC3 (IntAct) [PMID 25036637]; THRAP3 (BioGRID) [PMID 32665550]; TINF2 (IntAct/BioGRID) [PMID 21044950].
NUDCD2 interacts with TIPARP (BioGRID) [PMID 35439318]; TMOD3 (BioGRID) [PMID 32665550]; TPM1 (BioGRID) [PMID 22939629]; TPP2 (BioGRID) [PMID 32665550]; TRA2B (BioGRID) [PMID 32665550]; TRAF3 (BioGRID) [PMID 32665550]; TRHDE (BioGRID) [PMID 32665550]; TRIM56 (BioGRID) [PMID 29395067]; TTC1 (BioGRID) [PMID 22939629]; TTC6 (BioGRID) [PMID 32665550]; TTN (BioGRID) [PMID 32665550]; TUBA1B (BioGRID) [PMID 32665550]; TUBA4A (BioGRID) [PMID 32665550]; TUBB2A (BioGRID) [PMID 32665550]; UBA3 (BioGRID) [PMID 22939629]; UBA52 (BioGRID) [PMID 32665550]; UBB (BioGRID) [PMID 32665550]; UBC (BioGRID) [PMID 32665550]; UBE2J2 (BioGRID) [PMID 32665550]; USP54 (BioGRID) [PMID 32665550]; USP9X (BioGRID) [PMID 22939629]; VIM (BioGRID) [PMID 32665550]; VIRMA (BioGRID) [PMID 32665550]; VTN (BioGRID) [PMID 32665550]; WASHC3 (BioGRID) [PMID 32665550].
NUDCD2 interacts with WDR77 (BioGRID) [PMID 32665550]; WDTC1 (BioGRID) [PMID 37689310]; WSB2 (IntAct/BioGRID) [PMID 25036637, 37689310]; XIAP (BioGRID) [PMID 22939629]; XRCC5 (BioGRID) [PMID 32665550]; XRCC6 (BioGRID) [PMID 32665550]; YBX1 (BioGRID) [PMID 32665550]; YTHDC1 (BioGRID) [PMID 34048709]; YWHAB (BioGRID) [PMID 32665550]; YWHAE (BioGRID) [PMID 32665550]; YWHAQ (BioGRID) [PMID 32665550]; YWHAZ (BioGRID) [PMID 32665550]; ZMYM3 (BioGRID) [PMID 32665550]; ZNF593 (BioGRID) [PMID 22939629]; ZNF717 (BioGRID) [PMID 32665550]; ZNF8 (BioGRID) [PMID 32665550]; ZPR1 (BioGRID) [PMID 22939629]; ZRANB1 (BioGRID) [PMID 35944360]; ZSWIM7 (IntAct) [PMID 31665741].